Gene set: H3K9me3 Brain Germinal Matrix
Species: Homo sapiens
Database: Enrichr library Epigenomics Roadmap HM ChIP-seq
Set type: genes marked by a histone modification in a cell type, from ChIP-seq
Resource: http://www.roadmapepigenomics.org/

Genes (153):
ADAM18, AKT3, AMOTL1, ANP32A, ANP32CP, ARHGAP39, ARHGAP8, ASPM, BAAT, BCOR, CABYR, CEACAM18, CMTM1, CNBD1, CYP17A1, DCAF4, DCAF4L1, DCAF4L2, DDX4, DEGS2, DIO3, FAAH, FAM50B, FEM1C, FOXO3,
FRMD8, FRMD8P1, FTMT, GPR50, HDGFL1, HLTF, HSP90AB1, HSP90AB3P, HYMAI, IZUMO1, KCNQ1OT1, KDM3B, KIF2B, KIR2DL1, KIR2DL2, KIR2DL3, KIR2DL4, KIR2DL5A, KIR2DL5B, KIR2DP1, KIR2DS1, KIR2DS2, KIR2DS3, KIR2DS4, KIR2DS5,
KIR3DL1, KIR3DL2, KIR3DL3, KIR3DP1, KIR3DS1, KRTAP7-1, L1TD1, LCE3A, LCE3B, LCE3C, LCE3D, LCE3E, LEP, LRG1, LRIF1, LRRC3, MAGEL2, MAN2A1, MEG3, MIR127, MIR299, MIR411, MIR433, MOV10L1, NLRP4,
NLRP9, NUDT13, OR10H3, OR10H4, OR11G2, OR1B1, OR2F2, OR2L13, OR2L2, OR2L3, OR2L5, OR2L8, OR4C45, OR4C6, OR4M1, OR4M2, OR4M2B, OR4X2, OR5AP2, OR5L1, OR5L2, OR9G4, PAPOLB, PAQR9, PCDHA10,
PCDHA3, PCDHB11, PCDHB12, PCDHGC5, PEG10, PGK2, PPIG, PRR23A, PRR23B, PRR23C, PRSS38, RBM44, RIMBP2, RPA2, SGCE, SHE, SLC15A1, SNX16, SPACA1, SPATA18, SPESP1, SUB1, TAF1, TAF1L, TARM1,
TBC1D13, TDRD6, TDRD9, TM4SF19, TMEM45B, TRIM60, TSC22D2, ZNF117, ZNF280B, ZNF280D, ZNF383, ZNF426, ZNF486, ZNF490, ZNF506, ZNF518B, ZNF595, ZNF679, ZNF708, ZNF716, ZNF718, ZNF722, ZNF726, ZNF728, ZNF732,
ZNF735, ZNF90, ZPBP2
